Transcription factor: HOXB2 (homeobox B2)
Species: Homo sapiens
Database: ChEA3 tissue library, osteoblast
Content: genes co-expressed with the factor in samples of this tissue

Co-expressed genes (300):
ROBO4, DUSP4, HOXB3, DOK7, HOXB4, HOXB5, TRGV2, LRRC61, PITX3, RP11-536C10.19, GSTM3P1, REC8, DDX11, RASGRF1, CKM, VAMP8, DMRTA2, NKX3-2, HOXB9, FLT4, HOXB6, CHRNB1, CORO7, SOX21, FGFR4,
MYBPH, CPSF4, FAM163B, LYPD6, MYL11, TNNC1, PIF1, HOXB8, HOXB7, OR2W3, DUSP9, MNX1, XIRP2, PAWRP1, WNT3A, PRAME, CHRNA1, CAMKV, CDH15, KLHL41, SBK2, NKX2-4, FOXD3, ZBED10P, MGAT5B,
MEGF10, L1CAM, NCAM1, AVPR2, TRIM58, TNFRSF13C, KCNH2, ALPK3, NGFR, WT1, GABRQ, ELAVL2, SMYD1, TNNI1, RAPSN, GABRA3, MEPE, CAV3, ARHGAP40, YBX2, CBFA2T3, GATM, MYMK, POU4F1, DUSP13B,
AMH, VN1R87P, MYO18B, RP1-302G2.5, RP11-468E2.4, MYL2, MYL1, MYH7, F13A1, MYF5, TAC3, MYOD1, ADM5, RP11-320N7.1, AC006022.4, AF238380.8, FAM166AP1, FGF4, FIGLA, IL6RP1, MS4A13, OR7E83P, RP11-230C9.1, RP5-1100H13.3, RP5-831C21.1,
SPIC, TRIM49D1, YY1P1, VGLL2, OR10R3P, ACTC1, SHD, ADGRA1, IRS4, GATA5, MAGEB2, RP11-408E5.4, CYP4F32P, GAGE12C, GAGE12D, IGHV3-42, LA16C-349E11.1, RP11-294C11.3, RPL7P3, UNCX, AC006548.26, AC073464.11, AP000362.1, CASP1P1, CH17-60O17.1,
CH17-60O17.4, CTD-2272G21.1, CTD-2526L21.2, CTD-2587H24.4, CTD-2651B20.2, DUX4L10, DUX4L11, DUX4L14, DUX4L15, ENSAP3, FAM8A3P, FGFR1OP2P1, GKN3P, HBZ, HMGB1P29, IGHV3-79, IGLV3-29, IGLV7-46, KRTAP8-2P, MGAT2P1, MRPL50P1, MTCO2P4, MYCLP2, NCOR1P3, OR8S21P,
PPP1R26P3, PPP1R2P5, RP1-66C13.4, RP11-1149M3.2, RP11-130N24.2, RP11-16F15.4, RP11-179A10.3, RP11-197B12.1, RP11-294C11.11, RP11-300I6.5, RP11-366M4.14, RP11-432M8.19, RP11-544M22.3, RP11-636N17.1, RP11-983G14.2, RP4-607J2.1, RPP40P2, SSR1P2, TRBV12-2, TRIM43CP, TRIM51BP, UGT1A5, USP17L12, USP17L21, VDAC1P12,
VN1R91P, ELMOD1, RP6-24A23.6, PAX7, C6orf15, BEND4, XAGE1A, KCNQ2, LBX1, GPR179, NOP56P2, HOOK1, CHRND, DIPK1B, UTF1, NCAPGP2, BPIFA1, EPHA7, BECN2, CIR1P2, GZMB, MYBPC1, ACTA1, LHX6, NPY5R,
ASB5, ZNF714, NKX2-1, MSTN, CDX2, MMP9, PLPPR3, CKMT1B, MAGEB6, JAG2, UTS2R, PRRT4, VXN, PAGE2, BMP7, TIE1, QRFPR, SLITRK5, DUX4L13, GH2, IGHVII-65-1, MYOG, SAGE1, AC097711.1, NBEAP3,
TNNT2, LOC440461, PRR35, MB, SFRP5, IGFBPL1, FNDC5, SP9, CT45A10, SOX8, RBFOX1, NRAP, HBB, SOWAHA, RP11-775A1.2, PIK3AP1, PAGE5, RP11-723C11.2, GET4, LRP5L, MAGEA2, JPH1, HS3ST5, KIF26A, MYCL,
TP73, OR2T8, NKAIN4, KLK8, MED15P1, UGT2B4, HMX1, CAVIN2, DCDC2, KLHL40, FXYD6, FOLR1, LIN28B, TRMU, GATA4, MCIDAS, SGCA, WNK2, FITM1, CTBP2P2, LHX1, PRF1, CNTROB, ILDR2, MSLN,
ACTN2, CACNG6, TNNT3, NF1P6, LRRC17, FRMPD1, ARIH2, ARHGAP4, TCF15, KCNG3, OLIG2, FOXO6, MAGEA1, NNAT, NES, MAPK15, MYF6, ST8SIA4, DPH7, AC004069.1, VASH2, ARPP21, CAMSAP3, CASS4, HOXA1
